# KDM5A (part 1 of 4)

Organism: Homo sapiens
Source: Harmonizome dataset ENCODE Transcription Factor Targets
Set type: transcription factor
Association: target gene-transcription factor associations by binding of transcription factor near transcription start site of gene
Measurement: transcription factor DNA-binding by ChIP-seq

lysine (K)-specific demethylase 5A. This gene encodes a member of the Jumonji, AT-rich interactive domain 1 (JARID1) histone demethylase protein family. The encoded protein plays a role in gene regulation through the histone code by specifically demethylating lysine 4 of histone H3. The encoded protein interacts with many other proteins, including retinoblastoma protein, and is implicated in the transcriptional regulation of Hox genes and cytokines. This gene may play a role in tumor progression. [provided by RefSeq, Aug 2013] (NCBI Entrez Gene Database, 5927)

Genes (10900):
B3GNT9, LINC01550, PIK3C2G, SLC3A2, CLINT1, COL14A1, PRRX2, PFAS, PTPRCAP, COPG1, LOC283914, DMKN, LNPEP, MCCC1, KCNK15, CXADR, MYOZ2, METTL16, SLC66A1LP, MKS1, MSLN, GARIN5B, DOK1, NKX3-2, MCM4,
CIROZ, RPL11, MIR3714, APBA3, PCDHB6, FOXI2, BORCS7-ASMT, SNORA80E, ISCA1, GLYCTK, HMOX1, SNORA81, NMU, CLDN9, MIR3130-1, PANK4, MIR658, MRPL35, CTXN3, FGD6, DYSF, MKRN1, LEUTX, EPHB4, MAPK8IP3,
FAM8A1, MIR525, RNF115, MRPL12, METTL1, CDC37, CALR, MC5R, POLR2C, BPIFB4, CNDP2, CDK5RAP2, JRK, MIR3978, HGD, KLK10, MIR4290, PDCD6, FAM161A, RSPH4A, S100P, RACK1, MTMR6, SNORD82, FSD1L,
DYNLRB1, GDF9, GUCA1A, PZP2P, CCDC93, RIMOC1, GTSF1L, PSG8, ATF3, GABRA1, MIR3912, CEP250, OPTC, SMARCD2, RFX3, ALG14, LHFPL3, DRP2, PTGDS, PRKAA2, SEPTIN3, OR52L1, BACC1, NOSTRIN, KITLG,
RBM10, KIF20B, GALNT12, GALNT13, IGFLR1, ITGA4, MIR4311, PLEKHF2, CAMTA1, DHCR24, OGFOD2, CNR1, MIR4734, EIF4A1, MIR548AI, CEP63, CARF, PLK1, SKP2, HPCAL4, KRT35, DAPP1, DENND2C, EYA3, MED25,
NAPSB, HVCN1, DUSP3, ANXA2P2, KDM5C, DOCK6, DDX60, MIR4288, GAP43, SCN3A, CARNMT1, DUSP10, CDC23, ARL2, ANKHD1-EIF4EBP3, HSD17B2, COX16, PAPSS1, EMC4, MIR670, PARM1, MAZ, EPS15, ITIH3, MIR485,
LINC01588, PHYKPL, MIR153-2, LDLRAD2, ESYT1, EIF2S3, MED13L, MARK2, MIR1256, CHIT1, C10orf88, ACTR3C, MIR629, KCTD13, METTL5, CSNK2A1, COG3, HTR1A, BSCL2, GPX1, ARHGDIA, MAP1B, SHLD2, NBL1, RAB3A,
MRPS22, PUF60, SNRNP35, RND2, MAML1, RTCB, COG4, GPALPP1, HSF4, HACD4, LINC00311, NT5E, IGFL1, AMACR, NFATC4, RAB14, RB1CC1, BOLA1, C1QL4, MIR4534, RETREG2, INO80B, PPM1H, OR11G2, ARPC3,
PRKCE, RNF123, RASAL3, ASPM, MIR4472-1, SLC43A2, EXOSC6, CENPW, HPDL, OXCT1, PPIEL, SLC25A53, OVCA2, CA10, LINC02908, ATG3, SEC11A, CD109, CTDNEP1, GRAMD1C, DOCK8, RBP3, SEMG1, PRRC1, AGAP1,
PRMT5, SAA3P, RCC1, LOC729603, ACADS, PRKD2, RRP7BP, RPS6KA5, MIR1260A, SNORD115-15, BTN2A1, ALDH3A2, MSI1, OR52B4, NANOS2, FBXL13, DEFA6, LYAR, CCDC149, CD34, GOLGA1, HNRNPH2, ADAMTS17, E2F7, CIMIP2A,
MIR22HG, LOC388849, POR, LRRC40, FADD, DENND4B, RGS1, MTNR1B, SERPINA11, EID3, HADHA, GEMIN4, KBTBD13, ANO2, CIC, AP3D1, ATF6B, PTPRF, EPHA6, MTREX, MUC13, MFAP1, PALM3, SCRN1, PCDH20,
ARFGAP2, SLC23A3, GCNT4, ALDH1B1, CAPRIN2, MIR593, POLA1, DDX43, CSNK1A1, MAP7D2, CCDC116, LOC81691, AIFM1, MIR4701, PPP2R5A, RPL13, ASB16-AS1, PLEKHG2, FOS, MAN1B1, P3H4, SNORA51, SERPING1, MRPL52, EPS8L2,
PRPF38A, BPIFB2, HDC, GON4L, SLC25A20, HAUS6, SDCBP2, PLCXD1, KCNA10, MCC, ARHGAP5, EIF5A2, EIF1B, ODC1, ABCC5, LNX1, SDR39U1, FBXO3, NUBP2, LMOD2, MAPK3, KRTAP12-3, FRS2, RPF1, EEF1E1-BLOC1S5,
CCDC142, NDUFC2, LOC100287015, COL1A2, NRARP, OR10G8, EDF1, LIPC, MRM2, NR1H2, ANKRD53, CES5AP1, SPRING1, MPZL3, HEATR3, EIF2AK4, SEL1L, PABPC1L, SARS1, MATCAP2, FAM3B, ORC2, SGPL1, LOC100288069, CYTH2,
CORO6, NFKBIA, KHDRBS2, MIR549A, FBXO17, MGAT2, MEF2A, DCUN1D2, SKI, PAXIP1, COL28A1, CEACAM19, LINS1, FRZB, DENND6B, MIR93, HAL, PLEKHS1, MBTPS2, RASGRF2, PAF1, LVRN, GPAT3, AZIN1, SNORA31,
GPR150, NRDE2, CPSF3, KRABD1, RPS20, CTU2, CCDC117, NRM, RABGEF1, SIX6, NUP155, OR52K1, CYP4V2, PIDD1, CELSR1, CEP57, SMAD4, CAMK2D, ABHD18, PSIP1, CALHM6, SNORD116-13, MIR4443, CHST2, SNORD31,
DDA1, SFN, CSPG4, LINC00272, C14orf180, DHRS12, H2BC10, FOXB2, B4GALNT1, NT5C1B-RDH14, MOGAT3, SMAD3, COPS5, ATPAF2, AKAP10, SEC24B, GHSR, CD72, SMAD9, CNN2, CSTL1, LINC00339, PDXK, FLCN, COMMD3,
SARS2, LRRC42, ANO4, CNST, DNAJB14, ABITRAM, MIR577, LOC728084, MAB21L3, EVX1, MRPL36, ANO6, NDUFB3, FBL, PJVK, RPS19BP1, OR51B6, LRRN2, FKBP2, SLC39A2, RIMS4, MMP11, ERC2, CYBRD1, MIR365B,
NSUN4, SEPTIN12, ADTRP, SCAMP1, LRRC46, MIR1258, SIPA1L2, RPL26, HAR1A, LONP2, CC2D1B, PLEKHG5, LOC100131691, CHFR, HDHD5-AS1, MSRA, RPLP2, OAZ3, ACVR1B, NPAS1, PRKAG3, SLC35D1, LOC285847, RHBDD2, FANCF,
SMAP1, MIR4694, SCRIB, PYCARD, ARB2A, SHC1, GTF3C6, ITGB2, CDK7, MIR1279, EDDM3B, PMVK, AMZ2, FNDC1, LINC00313, PRADC1, HJURP, CASP2, CCDC30, CORO2A, PCMTD1, PIGV, SNORA50A, MIR567, MASTL,
HOMER2, FBXL21P, SNORD115-39, GYG1, NUDT9P1, C2orf72, VCF2, RNU5D-1, PIAS4, CUL5, ATG7, RASA2, PSME1, ARFIP1, H2BC12, MIR4706, FBXO22, PKNOX1, PLAC8, ALOX15P1, BIVM, PCNA-AS1, DIABLO, PXT1, LSM12,
MIR548H4, PSMA1, NPHP1, PSAP, MIR4277, RAB4B, RINT1, FUT3, SNORD115-11, IER2, OTUD7B, OR5E1P, BBS10, OGFOD3, MIR132, GPR151, GSTCD, CPSF2, CXCL13, KRTAP6-3, POLDIP3, PLPPR3, MIR4453, MTX3, C9orf57,
SNORD115-33, FBXL9P, SNORD27, ACRBP, NKIRAS1, NUTM1, MIR4500HG, CZIB, DUSP22, MYH7, G3BP1, SNORA11B, EPCAM, MACF1, FAM149B1, FOXD2, PCK1, CFAP57, KLHL12, LOC285768, LOC283440, PRKDC, RAPGEF1, B3GNT3, DPCD,
CXorf38, LETM2, HPS4, ARHGEF10, GLYR1, NDST4, SLFN5, ABL1, C7orf25, ICA1, MAP1A, DDX39B, SLPI, LRP3, H2AC14, G6PC1, AXDND1, CHST6, MMP15, CFL1P1, DPY19L4, HSD17B4, MLST8, PPP1R42, SLC24A4,
MYRF-AS1, PDC, CKAP2L, RNASEH1, NALF2, LOC100335030, OR1N1, PLAAT3, MUC1, PCED1B, MTERF4, MAPK8IP1, SNRPF, CCDC43, SNX1, RLIM, DDX54, HSP90B1, BCO1, GRAP2, ATP6V1B2, SNW1, CCDC157, BCAS3, LOC100506801,
COLGALT1, RAD51AP2, CIAO2B, IL4I1, FAM234B, NRAS, ASS1, RPL22L1, PARP14, GPRC5B, SEPTIN5, SNORD62B, NID1, PRSS16, OR8H1, AP1G1, ADAMTS9, PPP2R5B, MIF, PLEKHH3, MGRN1, LOC100507577, ERCC4, IL13, HNRNPA1,
MAPK1, ACACB, HS3ST4, DOCK11, MEF2B, MYADM, CCDC136, MIR4322, EFCAB7, CHGA, RELCH, BRIX1, CKS1B, MYLK4, MESP1, CLPB, MIR3064, RPL19, LINC02870, JAK1, C22orf31, LINC00051, FHIP1A, RANBP3L, GINS3,
CDKL3, ENOX1, LOC284080, FLJ12825, SLC6A15, MIR3659, KDM4C, ANKRD18A, SNHG15, ANKRD31, RECK, GCNT1, BORCS6, PCDHGB3, SNCA, HSPB2-C11orf52, ADAP2, C16orf46, CRLS1, POLR1G, RPL38, HAS2-AS1, EIF4G1, SHROOM4, FDPS,
MIR433, H2AC20, ENAH, PDE7A, PPP4C, RNASET2, PRPF6, ATP5MF-PTCD1, HMOX2, SAMD12-AS1, HNRNPUL2-BSCL2, PLCD4, KAT2A, BUB1B, BORA, KLRG2, HECW1, MIR3605, METTL2A, ELF4, ISCA2, RUNDC1, ABLIM3, GOLGA8A, PALB2,
IQCF6, SNORD8, LAMB3, MIR1231, RTN3, SNORD18B, SEC14L3, MOB1B, SLFNL1, EDEM3, EPN1, PAK1IP1, B3GNT2, CPXM2, CHCHD5, BCAP31, ARHGAP9, C11orf65, SNRPD2, RPF2, NDUFS2, MIR548D2, BEND6, PHF5A, IK,
KLRD1, SCUBE3, RIPK3, CYP27C1, MFN1, SLC2A13, MIR25, KLC3, NSA2, GAN, ARMC5, CCDC88B, FBP1, PRG3, AURKA, MYL12A, MORF4L2, C11orf24, GABPB2, SPATA31F2P, GPR137B, ALDH18A1, MIPEP, PSPN, AIFM3,
GP2, SAYSD1, PCBP1, LTBP1, DCTD, SNORD77, MIR621, HOMER1, MIR635, HINT3, EPHA7, SLC26A3, SKP1, FBXL4, C9orf78, KL, KNL1, KDM5B, DSPP, KRTAP19-1, OR14I1, SMCR8, ATP5MC3, IL13RA2, CHAC1,
FERMT3, SMS, ABHD6, DLGAP4, CACNA1E, NAV1, DRG1, HEXIM1, FIZ1, LRRC58, FBXL19-AS1, ACRV1, PUS7L, GOLT1A, APOM, EHBP1L1, CMTM7, SNORA70, ENY2, KRT18, CMPK2, FMO6P, CPVL, IQCH, ITGA9,
BKGD, CHCT1, RGS8, ATP1A2, GATC, RPL4, LOC90246, SNORA7A, B3GNT1, CRBN, ITPRIPL2, PRSS22, COPE, MIR1253, SC5D, PVR, DHRS1, MED18, SNORD50B, ABCC4, MIR96, MIR3973, MIR1297, RNU6ATAC, EFNB2,
MAGOH, LGI1, MIR92A2, LINC00324, SLC35B1, PSMD6, EIF2S1, MIR1298, CCDC15, MIR4535, SNORD62A, PTCH1, PKD2, COL4A5, OR51F2, NTAN1, FUT4, RAPGEF6, SNORA28, PPAT, PTH1R, MIR499A, PRKAB2, CCNYL1, KLHL24,
MIR4796, GPRC5C, ANGPTL3, PPP6C, NDUFB6, RNF186, SLC4A1, OSBPL10, CES5A, CFAP144, NCOR1P1, GJA5, MIR3656, CD300A, FERMT1, MRPS35, IL11RA, KIF11, C17orf75, CCDC85C, NKX6-3, RBM23, GAA, CGB7, DEAF1,
TSLIG3C, CAMLG, ORAI2, KCNN4, ANKRD46, NUCKS1, NEO1, PHGDH, RDH14, SLC25A35, KPNA4, PROSER3, LOC339874, DNAJC19, DAB2, MIR4638, NUDT13, RRH, PRUNE1, ERICH3, NOLC1, SART1, ZBED11, GTF2H3, LOC646903,
CABP5, METTL9, TMEM94, GPR107, EMC10, MTNR1A, MSN, BUB1, DCDC1, COX10, SH3GLB2, SFR1, ONECUT1, EFCAB5, RPL12, LOC646214, FADS6, BICD1, H3-3B, RPS4X, CPB2, HMGA2, GCG, PXN, FEZF1,
S100A3, DPP8, SDC4, PIP4K2B, ACSM4, MIDN, MIR3651, RPRM, MIR628, HERC3, GOLGA4, SMURF1, EBF3, FSCN1, LMTK2, LOC145474, MED22, PTK2B, LAMA4, CXCR4, OLIG1, FZD7, P2RX6P, SCARNA21, CCDC70,
EPHA3, GK2, RPRD1B, PSME2, BRD4, RETNLB, HSD3B2, NGFR, SERPINA5, SLC60A2, RHEBL1, OR11H6, MGC15885, LGI2, KRTAP10-2, OR6Y1, DNMT1, CTHRC1, ACTR1B, CNNM2, KCNK16, SERGEF, CLCN2, NEURL2, LINC00102,
MGA, GEMIN2, MBTPS1, KLRB1, SEPTIN7, NPNT, ERICH4, NEK7, PMM2, APBB3, SEBOX, COMP, RPS3, DNAJB6, MIR4801, CEP57L1, SNORD81, PRKAB1, SNORA50C, MIR4644, ARL13B, GNL3L, GOSR2, H2AJ, H3C12,
MTOR, ANTXRL, GPN2, ASXL1, MIR3131, PANX3, GPR55, SNHG6, CLK3, CS, MEIS3, SMAD1, RPL28, PRPF38B, HSD17B12, PPM1D, RPP38, IHH, OR6B2, KDM2A, NCAPD2, GRTP1, EFNA1, POLH, GPR75,
PPFIBP2, FAM216A, RAB3GAP2, ACLY, SLC25A44, ANKMY2, HOOK2, OTX1, CNOT6L, KCNJ4, CYP51A1, LRRC37A3, C5orf34, ACTR5, PEX11A, IL17RA, SMIM29, LINC00488, B3GALT6, SLC22A13, LRFN4, MT1DP, ACAT2, GNAS, ANKRD26P3,
RHBDL1, SEMA4B, GPN1, NAV3, MALSU1, INTS13, KCNJ18, LOC100505841, ANK1, FBXO8, OR4S1, NKAPP1, ADH5, SCUBE1, BPIFB6, SLC45A3, RMDN1, ABCA3, EMC6, MEPCE, NTN3, DNAI7, CCT3, LINC00347, KIFBP,
FGF23, SNORD45C, HM13, PRKCA, RIPK4, RMDN3, SMIM14, ARFRP1, RBM39, PCGF1, OMP, OR13C5, SAMD4B, MRPS6, PLXND1, BTBD19, CLEC4E, NPY1R, MTRR, NPVF, SNAPC1, SFXN4, MIP, SCRT1, FLT3,
FIBP, MIR4776-2, PAAF1, RBM4, FZD10, GOLGB1, LYN, EIF4G3, MRPS24, CSF3, SLC26A2, CCT4, BRF1, CC2D2A, NRON, TENT5A, GALNT15, SH3TC1, NIPAL2, CHRNB4, MTHFD2L, PCDHGA5, MYD88, GH1, DOCK7,
SMYD5, LOC644554, DLX1, LINC00475, DYDC1, EIF4H, SLC44A5, BOD1, DCAF6, CCDC191, RNPEP, SNORA71B, FRAS1, BRWD1, FAR2, SCD5, MRGPRX1, CLCF1, OSBPL3, CNTROB, ALMS1, SIRAL1, ACYP2, ADGRB2, NCF2,
CBX6, ESCO2, NDUFB4, SNORD116-12, KDM6A, NDUFB9, RS1, FBXL20, ABHD10, PROB1, MTG1, ATP6V0A2, RGS9BP, LINC00265, RPL39, GAL, KLHL8, PTPA, CFAP20, SLC2A4, CDIPT, MIRLET7D, NDUFA12, PAPOLA, SLC2A6,
GPRASP3, RAB11A, MESTIT1, HCN2, PPP1R3F, KRT40, H4C3, CAPN13, RAB33B, NID2, IKBIP, FAM76A, APLP2, IRX2, OR3A2, P2RY8, GRIA1, DUSP9, CCNT1, ADGRA2, MIR369, CORIN, LIPT1, LINC00574, FNBP4,
OPN1SW, PRRG1, KLHL9, SLC4A1AP, MIR3943, MRPL49, CPA4, BATF2, FASN, GRB10, ATP6V1D, CHCHD6, PAX4, LUC7L2, GPX4, CPN2, REM2, NUDT12, MICOS10-NBL1, PPM1L, C18orf63, H2AC15, HIPK3, MIR4678, ARHGAP1,
HIVEP2, LRRC23, DEPDC5, LRCH3, FBXO28, RBL2, RRP1, HFM1, PLEKHA5, CAMKMT, ACVR2A, CENPH, DKKL1, LMO3, FAS, PNPT1, HMGA1, RPL29P2, PDPN, SLITRK3, MUC2, CNOT7, PDE10A, DLG5, LRFN1,
BORCS5, MS4A14, NUCB1, BTF3P11, SMCHD1, SNORD42B, MAX, LOC100505715, CCT6A2P, SLC10A4, DOK5, RAB8A, OR5AS1, PCIF1, C3P1, ROMO1, CFAP69, ADSS2, SH2B1, DCLRE1B, REM1, EPB42, RAB2A, LINC00184, MIR3614,
FUBP3, PLD1, EVX2, RPL26L1, EPB41L5, LOC100289473, SEMA3E, RCE1, SERPINI1, MIR4716, ATP6V1F, NBPF1, IKZF1, MAPK15, MIR148A, RSRC1, MED28, H4C1, AUH, SLC36A1, NLRP11, KRT7, DIRC3, LPO, NR2C2,
ANXA9, COL4A6, MAN2C1, HSD11B1L, PDZD2, CYP4F8, DISP1, GPHN, AAR2, CBR1, PAPLN, GIMAP8, PCDHGA3, IRF6, PDSS1, NDUFAF8, BSPRY, SHKBP1, DYNC2H1, NGRN, INIP, DNAJA4, MORN4, PNRC1, COLQ,
ALDOB, LOC728819, DAPK1, OPA3, GUCA1B, DCAKD, CMSS1, INTS6, PRM3, NDUFB2, SASS6, BFAR, MIR541, NPAS4, MAP4K2, GVINP1, ATAD2B, OR52W1, TAFA1, CYP2R1, LY6G6C, MARCHF8, EXOC3, B3GNT5, PRELID1,
ENHO, PPP6R3, MIR1908, ABHD17B, NKAIN3, HMGN1, PARP1, LSM5, NRBF2, FCRL5, GNS, SLC25A5-AS1, MRPL18, PTPN1, MIR1305, SLC44A1, TEKTIP1, INTS2, SNORA17A, ARL16, HNRNPD, BLOC1S5-TXNDC5, GRIA4, POLR3G, HECTD3,
PRDM15, SNORA6, RPL41, RPL36A-HNRNPH2, GUCA1C, CBX5, JPT2, CRTAP, MRAS, RHPN2, RFC1, EIF3A, BAGE5, MS4A2, LOC100289230, CPLANE1, KANK2, EIF4B, SLC25A33, COX7B, IL6R, DECR1, MLLT10P1, EMP1, RBIS,
MIR1306, TMEM121B, GLYATL1, SNHG11, ADPRM, COG7, SDHAF3, DSCR8, ARTN, SCP2, H2AC16, FAM110A, SH3BP4, NEK5, FAM225A, RTRAF, SCARNA15, PLXNB1, CEP290, CABLES2, NCF4, RTN4IP1, CCP110, SMARCAL1, SNHG10,
QTRT1, PPEF1, ALG6, SLC7A6OS, KCTD16, SERF2, HSPBAP1, CALML4, C1QBP, MIR32, SAP130, MIR4442, BBS2, SBNO1, SEZ6, CTPS1, PODXL, IPO7, NINJ1, CALM2, NUP107, LLPH, KIF20A, GADD45A, PRICKLE4,
LRRC4, ECSIT, CABP1, HSP90AB1, NAA25, TEPSIN, DNAJB7, RP1, MYCBP, PEX12, LCTL, SLC6A5, CENPBD1P, GTPBP1, SMAD7, CATIP, LYSMD1, ANKRD34A, CAPZB, SNORD88B, IGBP1P1, ARHGAP19, CMIP, MIR449B, NAA30,
KCTD5, RFX7, CRISP3, CCNQ, RNF4, SLC25A24, CCND2, BRF2, OSER1, C1orf115, C1orf220, CSF2RB, PHYH, CCNY, MIR1281, MON1B, ANTKMT, DCPH1, MEGF9, AS3MT, POLR2D, MIR4754, BATF, MINDY1, BST2,
CHST8, BCCIP, KRIT1, HIGD2B, ALDH6A1, DDX51, EGFEM1P, CLDN14, ATMIN, QTRT2, NFATC2IP, C1orf116, LY75, MAP1LC3B, RASA1, CENPU, SLC12A5, APOE, MBTD1, BEX3, LIPG, PSMD4, SNORD116-6, LINC02872, CCL15,
HRH1, ITGB3BP, CYB5R5, NDUFA2, CPAP, PRPF3, PLOD3, GDPD4, SNORD28, RCL1, MTMR14, SCGB2B2, JAGN1, SAPCD2, CRCT1, IMMP2L, SLC5A9, PGAP2, FOXRED1, OXLD1, PTCD1, FOSB, LSG1, RTL8C, KLK5,
SF3B3, MARS2, CRYAA, GATAD1, LOC100288842, FIGN, HCFC2, SMAD5, MIR1307, OR4D2, SLC25A19, PGAM2, SCNM1, NDE1, DNAJB2, RPL34, ADA2, OR6C76, CCDC86, RNF17, ANKFY1, CDH8, RANBP6, KBTBD2, MAP3K12,
CCDC9B, PCDHB11, LOC100129534, POLA2, HEPN1, HCN3, SNORA38, SNRPG, CAMKV, CTF1, MRPL44, MIR323A, OVOL1, MRM1, BIRC3, SNORD68, ATP6V1G2, COL18A1, MIR4795, MFHAS1, MLXIP, FITM2, ADAMTS13, PPM1F, FAM186A,
FPGS, PTPRS, GLUL, ANKUB1, AQP7, KLHL36, PHRF1, SMIM26, C4orf46, SNORD116-4, PFKFB1, CISD2, MCAT, RPL31P11, RNF38, RGS9, MIR4423, SEPTIN9, NFE2L2, B2M, HCN1, POMP, SMG7, MIR4449, HK3,
DEF6, SLC30A4, OR6K3, MRPL16, LAMC1, CDK5RAP3, RARB, HTRA1, FAM111A, CDK12, DOCK9, CARD10, LOC283731, COX4I1, MIR4641, PLXDC2, CENATAC, NDUFB1, FCN2, PROP1, RFC4, SNORA44, SKOR1, MIR323B, MTF1,
MANBAL, RFNG, CDRT7, LRRC8A, KAT8, PYGB, MIR190B, ELL2, GDPD2, NCMAP, MIR299, LOC100507462, MIR188, LOC100507501, LIG4, MDFIC, RABL3, LRRC20, PMF1-BGLAP, NMRK1, SMPD1, CENPE, KRTAP10-1, MIR9-1, ATP6V1C1,
SLC11A1, CH25H, FRMD7, RPPH1, MIR4295, GOT1L1, LOC401134, COL24A1, HHLA2, RBM27, SELENOH, CFLAR-AS1, MIR3141, DNAAF19, OR1G1, AKT3, RBM4B, DCUN1D5, MARCKSL1, NUS1, CPZ, KHSRP, L1TD1, SEPHS2, LRP4,
SLC6A14, MMP17, LINC00254, MRE11, ITGB8, ERP27, AP2M1, OR52H1, NPBWR1, RPS21, LYRM4, CHAD, OR8J3, ARF3, PURB, KRTAP9-9, HSPD1, ATG14, PPARGC1B, MIR500B, CTSS, IQGAP2, SAC3D1, C8orf34, BCL2L1,
C2CD3, GPNMB, CCK, C2orf68, PDGFRL, JHY, ADRB2, MIR4667, MSANTD4, CSRNP2, TMEM267, FLJ43879, SLC25A12, RBM45, GFOD2, ALKBH6, GOLT1B, CAND1, CD180, GDI2, KIRREL1, FANCM, PHF20, CXCL17, HACD2,
H2BC13, HOTAIR, GPBP1L1, EXOC3L1, RFC3, PSG2, NECAB1, RWDD4, RHOV, RGMA, CUX2, MIR3661, MT1F, QARS, RHBDD3, GFRA1, SLC22A17, LINC00487, CNPPD1, RAD9A, MRFAP1L1, APRT, POLR2J, COPS2, SELENOW,
CPNE6, SLC24A5, MIR611, GMCL2, ADAD1, MACC1, FMOD, PCMT1, CD93, PLA2G7, C18ORF21, HRCT1, MLF1, DNAJC27-AS1, ASB12, CARINH, CCNDBP1, OR5D14, EFCAB6, BLOC1S5, RFX5, CKAP5, MIR199B, SLC66A3, P4HB,
EXOSC9, LOC283335, PEG10, HIGD1A, SH2B3, CFAP144P1, PCDHAC1, QPCTL, LZTFL1, SLC16A1, MVB12B, PADI1, MIR3942, MOV10, CD24, PLEKHD1, CATSPERG, DHX40, NARS2, MRPS12, BOC, KCTD2, LSM4, SDHC, SNORD114-20,
ERLN, SETD9, ANGPTL2, PLSCR3, PHF19, HAUS4, COTL1, NOP16, BCAR1, PCNX3, PSMD7, ANKK1, HDGF, SH3GL2, LDB2, DMAC2, MRPL27, CRISPLD2, MYO5C, MIR4711, MBLAC2, MIR3913-1, SNRPC, SLC25A4, DHRS2,
KRT39, RAD18, MIR1229, EIF4E, ASF1A, SNORD126, MCU, RORA, FRG1, FASTK, MIR125B1, LINC02817, SNORD115-29, MIR4675, MOAP1, RND1, RPS4Y2, DHDDS, EHF, ARID1A, DDX1, CIRBP, INTS1, IFFO1, AFF3,
ALAS1, PREPL, PARD6B, SCYL2, GNAI2, CYB561, KLK8, MAGI3, SKA1, ENTPD4, LINC00588, SAP30L, SLC22A10, MIR375, COL6A5, CCND3, CDK3, HSD11B2, CLEC9A, PITX2, BLTP1, NRXN1, CNNM3, C22orf23, LGALS3,
ACBD6, KMT2A, DYRK4, LINC00485, MPZL1, SINHCAF, CATSPER2, DHFR2, RAB36, LPCAT4, OR5AU1, GET3, ABCC1, OR5F1, HAR1B, SNORD76, FAM9A, PTPRZ1, NOC4L, POMT2, EIF5AL1, PSMD9, KIAA1958, RNASEH2C, SLC2A3,
HIVEP1, PNO1, PCP4L1, KCNMB1, PPFIBP1, CDKL4, GRXCR2, OGN, MAP4K1, PRKAR1B, NUP188, CEND1, ATP5ME, PHB2, NIPSNAP3A, RPL10, CLRN3, PCDHGA11, MGST2, LRRC61, C6orf141, LOC100506384, SIRPG, GDAP2, CPSF7,
SNHG3, NT5C3A, SMTN, MMP9, FAU, NUB1, LRWD1, DNAJC12, NOL8, MIR3655, DNTTIP1, PSMD11, COQ7, HSFY1P1, LRPAP1, PTPN23, PIGU, AFAP1L1, FOXM1, RFWD3, S100A14, MTSS2, MTPAP, EMCN, LRRC8D,
MYCNOS, MRPL28, RPS16, PTGER4, MCM3AP, CACHD1, SHF, AHSA1, DGKE, NECAP1, LOC391322, BCO2, EFCAB11, EXOC6, GALR2, NME3, RAD1, POLR2J3, MARVELD1, COL4A2, OSR2, MBD1, OR10P1, MIR3153, FAR1,
MIR3157, DAGLB, SLC26A1, DYNC1LI2, SAXO5, CD244, DPYSL3, ACOX3, EVI2B, FLVCR2, LOC100130451, NFIL3, MIR759, EIF1AD, OR5H1, A2ML1, CIMAP1B, SAMD1, SBDS, PLEKHO2, LRSAM1, REX1BD, KRTAP19-7, DDX19B, LINC00523,
TRIR, AKR1B1, LINC03040, PRSS55, NAA35, NDUFV3, CACNA2D1, EXOSC7, ATP8B2, SNORD16, ADAMTS5, COPS4, COMMD6, CDK5R1, PTP4A1, CYTH4, RAP1GDS1, MIR3145, CEBPB, HEXD, CREB3L2, NTF3, BHLHE40, MIR144, ERLEC1,
NRSN2, CACNA1C, EEFSEC, NEK3, ANKRD30BL, HCCS, CHD9, HCG18, PSMD1, MBOAT2, GIT2, LRRTM1, LOC730101, GRAMD2A, IFT20, BRPF1, PPP6R1, CTNNBIP1, PSMA3-AS1, OR13H1, KIDINS220, DNAJC25-GNG10, LOC100499194, PTTG1, ATP6V1E2,
MORN5, ATP6V0A1, LINC00222, SNORD96A, CHCHD2, RBBP7, ADRB1, A4GALT, GUK1, NXPH3, RBM14, NBN, PIK3C2B, PHETA1, MAD1L1, MIR4692, SHC4, RPS3A, HNRNPUL1, CDKN2A-AS1, XTBD1, GALNT7, HEATR5B, KCNJ11, COIL,
ESD, DLST, ERO1A, NDRG3, ALKBH8, ROGDI, LYLDT1, PGS1, NDUFAF4, GPX6, BCL7B, FBXO33, GGA2, EIF2B5, IFI27, LOC441242, MIEN1, PWP2, PFDN4, LCN6, SLC17A4, PALM2AKAP2, ADIPOR1, ABCD3, AP3M1,
DBNDD2, MMACHC, FPGT-TNNI3K, DGUOK, LOC100506178, CIDECP1, PSMB2, ITSN1, ALS2, LRIF1, GMNN, CFAP68, EFCAB14, TRMO, GPRIN2, PIK3R1, CEACAM7, ALDH3B1, MEA1, PDGFB, MIR377, GLIPR1, NCS1, CNPY4, ATL2,
SEC24C, CENPA, DCAF8L1, PIK3R5, AIG1, ROCK1, HCLS1, MCOLN1, F11R, LOC100505978, METTL22, SNU13, IFT43, ITPKC, RAB11B, CSDE1, MYL11, LINC00589, SEMA4C, PWP1, PDCD4, CREM, EXPH5, AKAP13, MED6,
CFAP210, SNORD18C, DCAF5, MIR301B, BSN, PRMT2, B4GALT1, NDUFC1, RPA1, CLEC4A, GLB1L2, LOC100506207, DDX4, DHRS3, CIRSR, PDZD4, C17orf78, BORCS7, RAP1GAP, CIDEC, IFTAP, CERS4, DUSP6, BCL2A1, CALCOCO1,
GALK2, MLF2, DPH7, COPS7B, PNPLA5, FLJ37035, DALRD3, MAGEF1, NRAP, LINC01121, PRSS42P, RCSD1, MIR219B, ASF1B, KRTAP10-4, PLSCR1, SMARCA1, LARS2, RFXANK, PDCL, MIR1179, MIR761, AMELY, AMN1, MIR936,
HIVEP3, PCCA, MIR4658, PDCD6IP, SLC5A6, SIAE, PGPEP1, HPGD, MED8, RNF114, CCNP, MAB21L1, ELMO2, REEP5, APLF, HEATR6, CIBAR1, SNORA37, LOC728730, C9, DLG4, MRPL33, CENPN, MIR4520-1, KRTAP5-10,
RPS27, LCMT2, SNRNP27, NUP42, PIGQ, NDUFAF5, GLIS2, MIR4523, PLK4, SIRT5, RNASEK-C17orf49, MIR20B, MIR4659B, MIR4703, BZW1, PSMB10, CFAP45, MRPL11, PIGN, AARSD1, ABCD2, MEG3, ADGRG6, CENPI, PLOD1,
MIR4792, EMC9, BRD8, SNORD111B, LDHB, SNORA61, LY86, IARS2, ARGLU1, SNIP1, PABPC1, DDB2, CCDC174, CHAC2, OR10G3, PI16, SNORD115-41, AIFM2, LOC100271832, MAPKAPK5-AS1, PATE3, LOC339803, DNAJC9-AS1, DEPDC1, KIAA0319L,
RSL1D1, PLBD2, MAP3K7, KCTD1, BEST4, MIR1185-1, MED15, ANAPC10, CXCR6, GPER1, PLCXD2, NDEL1, CERT1, BEND3, RSRP1, ITGB1BP1, KRTAP7-1, MDP1, MIR23B, RANBP17, PTTG2, AICDA, ADAM8, CTDP1, BOP1,
HACD3, BTG4, RNMT, HS6ST3, SPATA31F1, MIR1286, FAIM2, SMC2, FAT4, ADHFE1, MYL6, CDK2, CDH10, SF3A3, NOS1AP, NWD2, PRR14, FRMD5, MRPS18A, NAP1L4, PCNX4, DNAJC16, CAMK4, DCAF15, RICTOR,
EDA, PLAT, BHLHA15, DMTN, GDNF, CPSF1, SNORD105, SH3BP5L, LYST, C2CD2, MIR3193, NPFF, FAM174B, PARP10, ABTB3, NAA20, GP1BB, ERCC2, LOC148413, SLC2A2, GRM3, GANC, RPL23P8, NUDT2, SLC38A6,
CFAP157, SCNN1A, CACNA1S, GNGT1, HYOU1, OR51V1, KLK9, PHYHIP, CARM1, INO80C, MIR517A, CACNB4, RPS7, SLITRK2, KPNA5, MAGEE1, ANKRD39, ATP11A, LLGL2, OR6M1, PPAN-P2RY11, MED27, HEPHL1, PPWD1, KMO,
SNRPD1, CAMK1D, KDM5A, BLOC1S1-RDH5, SMIM3, RPL24, FAM229B, CGNL1, KDELR1, NEK2, NUDT22, ADAMTS18, B4GALT4, CREBBP, LAYN, GNG2, CD86, CLMN, IP6K1, NT5C1A, MUCL1, SBSN, MC1R, COX7A2L, LOC145837,
DTL, MEGF6, SNORA9, LOC440117, GMPS, GRM8, NCAPH, MAP3K7CL, APLN, EFR3A, GJA8, LIN52, MARCHF4, LRRC41, PLEKHA6, NTRK1, CDK2AP2, ANKRD54, ABCG4, LEF1, MIR4764, FAAP24, CETN2, PIEZO1, ITPR2,
SNRNP40, BARX2, CAPZA1, PCDH8, CBX1, OR52K2, AGPAT1, MIR3165, C4BPB, MYH6, DGKI, LIN7A, JAK2, LOC100128239, CACNG7, RGSL1, FRRS1L, SNORA57, ARAP1, SNORA63, DCANP1, NDUFA5, ADCY8, C14orf93, PEX11G,
RPIA, HDAC4, CAPN2, DYDC2, SAMHD1, SET, PLEKHB2, CFAP418, LDLR, ENDOU, LOC344967, ESCO1, DNAAF9, MSL3, ASPHD1, MRM3, BCL2L12, SHE, RRAD, HNRNPA1L2, KLLN, SNORA64, AFG1L, BAHD1, SAAL1,
ROBO3, CORO7-PAM16, POLQ, OR8S1, MIR199A1, PGM1, NEDD8, SNPH, CD79B, OR51M1, CCDC159, DUT, OR2F1, ARL4A, B4GALT2, RRP8, PIP5KL1, FCN3, ATM, FAT1, FGF14-IT1, NR0B2, SCGB1D1, KANSL2, FRMPD1,
PPP1R2, FBXO43, RPS4Y1, GRB2, POLR3C, P4HTM, SHBG, PAFAH1B1, GPRASP2, CYP3A5, MIR3175, JAM2, QRICH2, GPR6, KLHL17, PDE3A, OLFML2B, RCAN3, NPPB, IL25, PKN3, IFNA21, MIR4761, IMPDH2, MTMR11,
GRIP2, GSS, PEX10, ACTA2, NIM1K, PTER, PRRG2, LOC643802, CRB2, KCNG1, DMRTB1, C8orf44, EIF1AX, NEB, FCER1G, MIR510, ILKAP, RNF168, SLC4A2, MIR4503, MS4A7, PCP4, AKIRIN1, PGM3, MPST,
GDI1, MIR145, NPM1, ATP4A, ATP6V1B1, ARHGEF12, LRRIQ3, FCRL4, RASGEF1A, RNF24, RNF139, NPDC1, CDCA7L, PPY, APLP1, CORO2B, CRYL1, CPNE8, ADORA2A-AS1, OIP5-AS1, CBLN4, LEO1, FGFBP1, GALK1, PTGS2,
DCLRE1A, ATP5F1A, CRABP2, MIR608, LRFN2, LINC02878, MAP3K14, CALCB, MIR3192, EXOSC2, RAB11FIP3, CDC20B, FAM169BP, RPL17, FAHD1, MIR520F, GNA15, SEMA3B, KIF1B, GPM6A, FSTL1, PBX3, CEP162, MSC, MIR106A,
LPAR4, CLN3, NUP153, ING4, OTUD5, HLA-DPB2, MIR449C, HIF3A, ATOH1, SNHG32, OIP5, CISD3, SNRPD3, RNF130, CYP8B1, PPP4R1L, PARS2, MRPL9, CAPN15, SLC19A2, COA3, RHO, AMER2, PGAM5, JADE3,
CCNF, MIR493, MIRLET7A1, COG5, LOC283299, POMZP3, NPHP3-AS1, PTGES3, POLR3E, GPR179, EEF1B2, COL17A1, RPRD2, ANAPC2, CA12, C2orf42, ELFN2, OR1M1, SLC4A10, HIRA, SIDT2, ACTN4, ATP1A4, CNTN3, IRS2,
ITPKB, HMGN4, HELZ, MTRFR, CKLF, BORCS8-MEF2B, GPATCH1, RPS9, RAP1GAP2, ECE2, ERLIN2, NFIA, KLF12, NHP2, LRP12, NOL11, SH3PXD2B, LRCH4, SLC25A45, PTPRE, DHX36, HSPA13, OR8U3, LPCAT3, CCDC150

Link: http://www.ncbi.nlm.nih.gov/gene/5927
